microRNA: hsa-miR-3913-5p
Species: Homo sapiens
Database: DIANA-TarBase v9

Targets supported by HITS-CLIP (815):
ABCA2, ABCA5, ABCB1, ABHD14A, ABHD14A-ACY1, ABRAXAS2, ACAA2, ACACA, ACO2, ACSF3, ACTN1, ADAMTSL2, ADAR, ADCYAP1R1, ADD1, ADGRF5, ADGRL3, ADGRV1, AFDN, AFF2, AFF3, AGPAT5, AK5, AKAP12, AKAP6,
AKAP8L, AKAP9, AKIRIN2, ALDH18A1, ALPL, AMOT, ANKRD11, ANOS1, AP1B1, AP2A1, APBB2, APC, APEH, APMAP, ARFGAP2, ARFGEF3, ARHGAP21, ARHGAP29, ARHGAP35, ARID4B, ARID5B, ARIH1, ARK2C, ARL6IP4, ARNT2,
ARPC1A, ARPC2, ARRDC4, ASAP1, ASH2L, ASS1, ATF4, ATL1, ATP6AP2, ATP6V1D, ATP6V1G2-DDX39B, ATRNL1, ATXN2, ATXN7, AUH, B3GALT9, BANF1, BCAR1, BCL11B, BCL2L13, BCLAF1, BHLHE40, BIRC6, BLTP1, BMPR2,
BOD1L1, BORCS7, BORCS7-ASMT, BPGM, BPNT1, BPTF, BRAF, BRINP3, BRSK2, BTBD6, C5orf15, CABYR, CACNA1E, CACNA2D3, CADPS2, CALR, CAMKV, CAMSAP1, CAMTA1, CAMTA2, CASC3, CBLN1, CCDC136, CCDC88A, CCNB2,
CCND2, CCNG1, CCNH, CCNT1, CCNT2, CCNY, CD109, CDC27, CDH10, CDH13, CDH20, CDH7, CDK1, CDK2AP1, CDK5RAP2, CDKN1C, CDKN2AIP, CEBPG, CELF2, CELSR2, CELSR3, CEP350, CEP63, CERS6, CFL2,
CHD6, CHD7, CHD9, CHL1, CHM, CHST15, CIT, CIZ1, CLASP2, CLCN6, CLIP1, CLIP2, CLIP4, CLPB, CLSTN1, CLTC, CMPK2, CMSS1, CMTR1, CNKSR2, CNN3, CNOT1, CNOT6, CNR1, CNTN5,
CNTNAP2, COL4A1, COPS2, COX11, CPNE2, CREBBP, CRYM, CSE1L, CSRNP2, CTCF, CTIF, CTSF, CTTNBP2NL, CUL5, CXCL12, DAPK1, DARS2, DCLRE1A, DCTN4, DCUN1D4, DDHD1, DDRGK1, DDX1, DDX42, DEF8,
DEK, DENND5B, DGKI, DHX9, DIAPH2, DLGAP1, DLGAP3, DMXL2, DNAJA1, DNAJC7, DNM1L, DOCK3, DOP1A, DPAGT1, DPP6, DPYSL5, DROSHA, DST, DUSP14, DUSP16, DYNC2H1, DYNC2I1, DZANK1, ECEL1, ECT2,
EDC4, EDRF1, EFNA5, EFNB2, EHMT1, EIF2A, EIF2AK3, EIF3A, EIF3D, EIF4G1, EIF4G3, EIF5, EIF5A, ELOVL6, ELP2, EMX2, ENAH, ENSG00000262526, ENSG00000264058, ENSG00000272772, ENSG00000276418, ENSG00000283228, ENSG00000283782, ENSG00000284292, ENSG00000285130,
ENSG00000285253, ENSG00000285547, ENSG00000285901, ENSG00000288520, ENSG00000290315, EPC1, EPC2, EPHA4, EPN2, EPN3, ERBB4, ERC1, ERC2, ERG, ESRRG, ETNK1, ETV6, FAM131B, FAM135A, FAM161B, FAM168A, FAM221A, FAM76A, FAR2, FASN,
FAT3, FAT4, FBXO21, FBXO41, FDFT1, FEM1B, FERMT1, FGF14, FHOD3, FILIP1, FKBP1A, FMNL2, FNBP1L, FNDC3A, FOXJ3, FOXO3, FRS2, FYB1, FYRD1, G2E3, GABARAP, GABARAPL1, GABPB2, GABRA5, GALNT13,
GAS2L3, GDPD1, GGA3, GIGYF2, GLCE, GNAI2, GNB5, GNL2, GPD2, GPM6B, GPS1, GRB2, GRIN2A, GRM5, GRM7, GSPT1, GTF3C5, H2BC13, H2BC14, H2BC21, H2BC7, HDAC8, HDGFL3, HEBP1, HECTD1,
HECTD2, HECW2, HELZ2, HERC3, HIF1A, HIPK2, HIVEP2, HIVEP3, HMGA1, HNRNPDL, HNRNPK, HNRNPR, HNRNPUL1, HS6ST3, HSPA1B, HSPA4L, HSPH1, HTT, HUS1, HUWE1, IGF2BP3, IGF2R, IL17RA, ILF2, ILF3,
IMMT, ING4, INPP5F, INTS6L, INTS8, IP6K2, IPCEF1, IPO11, IQSEC1, IRAG1, ISG20L2, ISM1, ITGA1, ITGAV, ITGB1BP1, ITGB2, ITGB4, ITM2B, JAGN1, JAM3, JPH4, KALRN, KANSL1, KATNAL1, KCNB2,
KCND3, KCNQ3, KCNQ5, KCTD4, KIAA1549, KIAA1549L, KIF1B, KIF3C, KIRREL3, KLHL11, KLHL2, KLHL21, KMT2A, KMT2C, KNDC1, KPNA6, KPNB1, KRT222, LAMP2, LAMTOR3, LARGE1, LGI1, LGMN, LIG3, LIN7C,
LIPA, LPCAT4, LRIF1, LRMDA, LRP1, LRP1B, LRP4, LRRC20, LRRTM3, LTN1, LUC7L, LYN, LZTS3, MACF1, MAD2L2, MADD, MAGI2, MAGI3, MAGT1, MANF, MAP3K7, MAP6, MAPK10, MAPK8IP3, MAPT,
MARCHF6, MARK3, MAST3, MBTD1, MED14, MED15, MED19, MED28, MED29, MEF2A, MEGF10, MEST, MET, METAP2, MFSD12, MGAT4A, MGRN1, MICAL2, MIER3, MLH1, MOBP, MPHOSPH8, MRPS16, MRTFB, MSL1,
MTO1, MYCBP2, MYO1B, MYO5B, MYO9A, MYOM2, MYRIP, N4BP2L1, NAA16, NACAD, NAP1L4, NAV1, NCALD, NCAM2, NCKAP1, NCOA3, NCOA4, NCOR1, NDRG2, NEIL3, NFAT5, NFE2L2, NHLRC2, NIPBL, NMD3,
NMT1, NOLC1, NOP58, NOVA1, NOVA2, NPC2, NPNT, NRCAM, NRXN1, NUCKS1, NUFIP2, NUMA1, NUP153, NUP160, NUP214, OCIAD1, ODAD3, OGT, OLFM1, OLFM3, OPA1, ORC3, OSBPL11, OTUB1, OTUD1,
OTUD5, P3R3URF-PIK3R3, PACS1, PAFAH1B1, PAN3, PANK1, PANK3, PBX2, PCDH11X, PCDH11Y, PCDH17, PCDH7, PCDHGA1, PCDHGA10, PCDHGA11, PCDHGA12, PCDHGA2, PCDHGA3, PCDHGA4, PCDHGA5, PCDHGA6, PCDHGA7, PCDHGA8, PCDHGA9, PCDHGB1,
PCDHGB2, PCDHGB3, PCDHGB4, PCDHGB5, PCDHGB6, PCDHGB7, PCDHGC3, PCDHGC4, PCDHGC5, PCF11, PCM1, PCNP, PDE1C, PDE3A, PDE4DIP, PDE6D, PDE7B, PDIA3, PEA15, PELI1, PEX5L, PGBD5, PGM2L1, PHACTR1, PHACTR2,
PHACTR4, PHC1, PHF10, PHF8, PHLDA3, PHLPP1, PIAS1, PIGK, PIK3R3, PITPNC1, PJA1, PJA2, PKP4, PLEKHA5, PLPBP, PLXNA4, PNISR, PNN, POLR2I, POMK, POU3F4, PPIB, PPM1E, PPP1R21, PPP2CA,
PPP2R1A, PPP4R1, PPP4R4, PRDM2, PRDM4, PREPL, PREX1, PREX2, PRKCB, PRR7, PRRC2A, PRRC2C, PRUNE2, PSEN1, PSMD1, PSMD10, PSMD2, PSME4, PTCHD1, PTPRB, PTPRO, PTPRZ1, PUM1, PURG, QRICH1,
RAB12, RAB18, RAB5A, RAB6C, RABEP1, RABGAP1, RAD21, RAD50, RANBP10, RAPH1, RASAL2, RASGRP1, RBBP6, RBFOX1, RBM10, RBM12, RBM39, RDH14, RETREG1, REV1, RFX4, RFX7, RGS7BP, RHOT1, RICTOR,
RIMS2, RMP24, RNF152, RNF20, RNF8, RO60, ROBO2, ROBO4, RPN2, RPS6KA3, RPS6KA5, RSBN1L, RTF1, SARS1, SATB2, SCAF1, SCAF8, SCAI, SCAND1, SCARB2, SCFD1, SCN1A, SCN2A, SCP2, SDCCAG8,
SEC16A, SEC31A, SEC63, SECISBP2L, SENP6, SERBP1, SERINC1, SETD2, SETD5, SETDB1, SETX, SF1, SF3B1, SF3B3, SHC3, SHOC2, SIK2, SIPA1L1, SIRT1, SKIC2, SLAIN1, SLC12A5, SLC15A3, SLC18B1, SLC25A33,
SLC2A3, SLC38A7, SLC44A2, SLC45A4, SLC4A10, SLC5A3, SLC6A12, SLC7A5, SLC9A6, SLITRK2, SMARCA1, SMC3, SMG5, SMG7, SMYD5, SNAP47, SNAP91, SND1, SNN, SNTA1, SNX29, SORBS1, SP1, SPAG16, SPAG9,
SPEN, SPIRE1, SPON1, SPOP, SPTAN1, SPTBN1, SPTBN4, SREBF2, SRGAP3, SRP72, SRSF10, SSBP3, ST18, ST3GAL5, ST8SIA5, STAM2, STAT4, STON2, STRN, STX1A, STX4, STX6, STXBP1, SUPT5H, SURF6,
SV2B, SYN2, SYN3, SYNE2, SYNGAP1, SYNRG, TACC1, TAF6, TAFA2, TANC2, TASOR, TBC1D1, TBC1D13, TBL1X, TCF12, TCF7L2, TDRD3, TET3, TEX2, TGFBR1, THAP12, THRAP3, THSD7B, TIMM50, TJP1,
TLE5, TLR4, TMEM109, TMEM127, TMEM131, TMEM144, TMEM167B, TMEM35A, TMEM8B, TNPO1, TNRC6B, TOGARAM1, TOMM40, TOP1, TOP2B, TPR, TRAK2, TRAM1L1, TRIM2, TRIM52, TRIP12, TRMT1L, TRPC5, TSC1, TSC22D1,
TSLIG2, TTBK2, TTC21B, TTLL1, TUB, TYRO3, U2SURP, UBA1, UBA52, UBE2E1, UBE4B, UBR3, UBR4, UBR5, UBXN7, UCHL1, UGT8, UNC5D, URB2, UROS, USO1, USP22, USP30, USP9X, USP9Y,
UTP18, UVSSA, VAC14, VAMP2, VEZT, VKORC1L1, VPS13A, VPS35L, VPS39, VTI1A, WDR20, WNK1, XPNPEP3, XRCC1, YIPF5, YLPM1, YTHDC1, YY1, ZBED8L, ZBTB21, ZCCHC14, ZCCHC24, ZEB2, ZFR, ZFYVE16,
ZHX3, ZKSCAN1, ZMYM2, ZMYM4, ZNF106, ZNF280D, ZNF426, ZNF521, ZNF532, ZNF555, ZNF568, ZNF706, ZNF770, ZRANB2, ZSCAN29

Targets supported by HITS-CLIP, PAR-CLIP (1):
- CHST10 (carbohydrate sulfotransferase 10)

Targets supported by PAR-CLIP (8):
PABPC1, EEF1G, ATP6AP1, ATP6V0D1, NREP, TP53INP1, MT-CYB, RPS2
